HP_VOLVULUS
Homo sapiens, MSigDB 2026.2.Hs, Human Phenotype Ontology

Volvulus. Abnormal twisting of a portion of intestine around itself or around a stalk of mesentery tissue. [https://orcid.org/0000-0002-0736-9199]

Exact source: HP:0002580

Members (21):
MAU2, SMC1A, HDAC8, RAD21, EFEMP1, PACS1, EXT2, DIS3L2, MYH11, NIPBL, SMC3, RNU2-2, CHRM3, TEK, AP1S1, ZMYM3, ATRX, VPS51, VARS1, FOXF1, BRD4
